Organism: Homo sapiens
Source: Enrichr library Elsevier Pathway Collection
Set type: genes taking part in a curated pathway
Resource: http://www.transgene.ru/disease-pathways/

Genes (27):
ABCD1, ABCD2, ABCD3, CAT, DNM1, DNM1L, HSPA1A, PEX1, PEX10, PEX11A, PEX11B, PEX11G, PEX12, PEX13, PEX14, PEX16, PEX19, PEX2, PEX26, PEX3, PEX5, PEX5L, PEX6, PEX7, PPARG,
SLC25A17, UBE2D2

Gene set: Peroxisome Protein Import and Peroxisome Division
